# StemCell_Seo07_13genes

Organism: Homo sapiens
Source: GeneSigDB
Tissue: Stem Cell
Study organism: Human
Platform: affy_U133Plus2
Source paper: PMID 18034892, Table21

Table 2: Gene list up-regulated in SP cells compared to non-SP cells

Genes (11):
ABCG2, AKR1C1, CREBRF, IL6R, KRT4, LRPPRC, NR0B1, RASSF9, TM4SF1, ZNF267, ZNF567
